Disease: Retroperitoneal sarcoma
Species: Homo sapiens
Database: DisGeNET, all sources
UMLS: C0585129
Class: Neoplastic Process

Score below 0.1, mostly text-mined (8):
HIF1A MDM2 SMUG1 PLA2G15 EGLN1 ACSS2 ACCS CCNB3
